Organism: Homo sapiens
Source: HGNC gene groups

Members (7):
XPOT XPO5 XPO6 XPO4 XPO1 CSE1L XPO7

Gene group: Exportins (XPO)
Identifier: HGNC group 547
Parent terms: subgroup of Armadillo like helical domain containing (ARMH)
